# dorsal apodeme anlage

Organism: Drosophila melanogaster
Source: Alliance of Genome Resources curated wild-type expression

Anlage of the embryonic dorsal apodeme in the late extended germ band embryo.

Genes expressed here (8):
- apolpp (apolipophorin): (embryonic stage 14, immunohistochemistry) PMID:8702812
- Tsp (Thrombospondin): (embryonic stage 11, RNA in situ); (embryonic stage 12, RNA in situ)
- odd (odd skipped): (embryonic stage 12, RNA in situ); (embryonic stage 11, RNA in situ)
- B-H1 (BarH1): (embryonic stage 12, RNA in situ); (embryonic stage 11, RNA in situ)
- drm (drumstick): (embryonic stage 11, RNA in situ); (embryonic stage 12, RNA in situ)
- gcm (glial cells missing): (embryonic stage 11, RNA in situ); (embryonic stage 12, RNA in situ)
- CG5002 (uncharacterized protein): (embryonic stage 11, RNA in situ); (embryonic stage 12, RNA in situ)
- CG10591 (uncharacterized protein): (embryonic stage 11, RNA in situ); (embryonic stage 12, RNA in situ)

Identifier: FBbt:00016020
Parent terms: is a developing embryonic structure; is a anlage; is a dorsal ectoderm derivative; part of late extended germ band embryo
